centriole
Homo sapiens, Harmonizome dataset GO Cellular Component Annotations 2015

A cellular organelle, found close to the nucleus in many eukaryotic cells, consisting of a small cylinder with microtubular walls, 300-500 nm long and 150-250 nm in diameter. It contains nine short, parallel, peripheral microtubular fibrils, each fibril consisting of one complete microtubule fused to two incomplete microtubules. Cells usually have two centrioles, lying at right angles to each other. At division, each pair of centrioles generates another pair and the twin pairs form the pole of the mitotic spindle. (Gene Ontology, GO_0005814)

Link: http://amigo.geneontology.org/amigo/term/GO:0005814
Set type: cellular component

Genes (85):
AGBL2, AGBL4, AHI1, ALMS1, BBS4, C2CD3, CAPG, CCDC78, CCDC92, CCHCR1, CCNF, CCP110, CCSAP, CEP104, CEP128, CEP131, CEP135, CEP162, CEP164, CEP170, CEP19, CEP250, CEP295, CEP41, CEP55,
CEP63, CEP76, CEP83, CEP89, CETN1, CETN2, CETN3, CFAP20, CNTLN, CNTROB, CPAP, CROCC, DYNC2I2, DZIP1, DZIP1L, FBF1, FTCD, HERC2, HSPA6, IFT20, IFT52, IFT88, KIF24, LRRCC1, MKS1,
MPHOSPH9, NEDD1, NEURL4, NIN, ODAD3, ODF2, OFD1, PARP3, PCNT, PLA2G3, PLK2, PLK4, POC1A, POC1B, POC5, RAN, ROCK1, RP2, SASS6, SCLT1, SDCCAG8, SFI1, SIRT2, SPICE1, STARD9,
STIL, TOP2A, TOPORS, TSKS, TSSK2, TTBK2, TUBD1, TUBG1, TUBGCP3, WASHC1
